PMC6637848 F7
Homo sapiens, Enrichr library PFOCR Pathways 2023

Study: PMC6637848
Set type: genes read from a pathway figure of a published paper
Resource: https://pfocr.wikipathways.org/

Genes (9):
BMP4, BMPR2, DUSP9, FGF4, GRB2, LIF, MTOR, PDK1, STAT3
